Organism: Canis lupus familiaris
Source: Gene Ontology annotations
Aspect: molecular function
Evidence codes: IBA biological aspect of ancestor; IEA electronic annotation

Genes annotated directly (1):
- BCAT2 (branched chain amino acid transaminase 2): enables, IBA; IEA

GO term: L-valine:2-oxoglutarate transaminase activity
Catalysis of the reaction: L-valine + 2-oxoglutarate = 3-methyl-2-oxobutanoate + L-glutamate.
Identifier: GO:0052655
Synonyms: L-valine aminotransferase activity; L-valine-2-oxoglutarate transaminase activity
Parent terms: is a branched-chain-amino-acid:2-oxoglutarate transaminase activity
